hemosiderosis
Homo sapiens, Harmonizome dataset DISEASES Text-mining Gene-Disease Association Evidence Scores

An iron metabolism disease that has_material_basis_in an accumulation of hemosiderin, an iron-storage complex, resulting in iron overload. (Human Disease Ontology, DOID_12119)

Set type: disease
Association: gene-disease associations from automated text-mining of biomedical literature
Measurement: association by text-mining

Genes (57):
- FTL (ferritin light chain)
- FTH1 (ferritin heavy chain 1)
- TF (transferrin)
- PIGA (phosphatidylinositol glycan anchor biosynthesis class A)
- CP (ceruloplasmin)
- FAM3C (FAM3 metabolism regulating signaling molecule C)
- CYBRD1 (cytochrome b reductase 1)
- UBR5 (ubiquitin protein ligase E3 component n-recognin 5)
- STAC (SH3 and cysteine rich domain)
- HAMP (hepcidin antimicrobial peptide)
- BCS1L (BCS1 ubiquinol-cytochrome c reductase complex chaperone)
- HFE (homeostatic iron regulator)
- CHRNB1 (cholinergic receptor nicotinic beta 1 subunit)
- CDON (cell adhesion associated, oncogene regulated)
- CHRND (cholinergic receptor nicotinic delta subunit)
- COIL (coilin)
- KLHL17 (kelch like family member 17)
- CHRNE (cholinergic receptor nicotinic epsilon subunit)
- CFAP74 (cilia and flagella associated protein 74)
- HEPH (hephaestin)
- LHB (luteinizing hormone subunit beta)
- CASR (calcium sensing receptor)
- KRT86 (keratin 86)
- MAD2L2 (mitotic arrest deficient 2 like 2)
- SLC11A2 (solute carrier family 11 member 2)
- GOT1 (glutamic-oxaloacetic transaminase 1)
- RARS1 (arginyl-tRNA synthetase 1)
- GOT2 (glutamic-oxaloacetic transaminase 2)
- CHRNA1 (cholinergic receptor nicotinic alpha 1 subunit)
- SEC23B (SEC23 homolog B, COPII component)
- HMOX1 (heme oxygenase 1)
- ABCD1 (ATP binding cassette subfamily D member 1)
- SLC40A1 (solute carrier family 40 member 1)
- HP (haptoglobin)
- HPR (haptoglobin-related protein)
- FBXL20 (F-box and leucine rich repeat protein 20)
- HBB (hemoglobin subunit beta)
- ALPG (alkaline phosphatase, germ cell)
- ALPP (alkaline phosphatase, placental)
- ALPL (alkaline phosphatase, biomineralization associated)
- A1BG (alpha-1-B glycoprotein)
- PIGY (phosphatidylinositol glycan anchor biosynthesis class Y)
- SPTB (spectrin beta, erythrocytic)
- RICTOR (RPTOR independent companion of MTOR complex 2)
- ADO (2-aminoethanethiol dioxygenase)
- SFTPB (surfactant protein B)
- TFRC (transferrin receptor)
- EDN3 (endothelin 3)
- CLDN5 (claudin 5)
- LTF (lactotransferrin)
- SPTA1 (spectrin alpha, erythrocytic 1)
- CD79A (CD79a molecule)
- HBA1 (hemoglobin subunit alpha 1)
- INS (insulin)
- UROD (uroporphyrinogen decarboxylase)
- HBA2 (hemoglobin subunit alpha 2)
- IGF1 (insulin like growth factor 1)
